# Gastric stem cell, Gastric corpus

Organism: Homo sapiens
Source: CellMarker 2.0
Tissue: Gastric corpus
Condition: normal

Marker genes (4):
- BHLHA15 (basic helix-loop-helix family member a15): reported as MIST1; experiment (PMID 28659641)
- TNFRSF19 (TNF receptor superfamily member 19): reported as TROY; experiment (PMID 28659641)
- RUNX1 (RUNX family transcription factor 1): experiment (PMID 28659641)
- SOX2 (SRY-box transcription factor 2): experiment (PMID 28659641)

Cell Ontology: CL:0000034
Papers: Lgr5 joins the club of gastric stem cell markers in the corpus. Nature cell biology 2017 (PMID 28659641)
